microRNA set: protein transport
Species: Homo sapiens
Database: miEAA, miRPathDB GO Biological process mature

microRNAs (44):
hsa-miR-1-3p, hsa-miR-100-5p, hsa-miR-1180-3p, hsa-miR-125a-5p, hsa-miR-125b-5p, hsa-miR-126-3p, hsa-miR-1296-5p, hsa-miR-141-3p, hsa-miR-146a-5p, hsa-miR-149-5p, hsa-miR-155-5p, hsa-miR-15a-5p, hsa-miR-15b-5p, hsa-miR-16-5p, hsa-miR-186-5p, hsa-miR-193b-3p, hsa-miR-195-5p, hsa-miR-200a-3p, hsa-miR-218-5p, hsa-miR-22-3p, hsa-miR-221-3p, hsa-miR-23a-3p, hsa-miR-26a-5p, hsa-miR-27a-3p, hsa-miR-29a-3p,
hsa-miR-29b-3p, hsa-miR-30a-5p, hsa-miR-31-5p, hsa-miR-324-3p, hsa-miR-331-3p, hsa-miR-33a-5p, hsa-miR-34a-5p, hsa-miR-378a-3p, hsa-miR-423-3p, hsa-miR-4278, hsa-miR-493-3p, hsa-miR-503-5p, hsa-miR-615-3p, hsa-miR-652-3p, hsa-miR-663a, hsa-miR-6789-5p, hsa-miR-877-3p, hsa-miR-92a-3p, hsa-miR-92b-3p
